Organism: Homo sapiens
Source: DSigDB
Evidence: approved drug, PubChem bioassay activity

Targets (1):
- CLCN2 (chloride voltage-gated channel 2)

Compound: Lubiprostone
